# ocular pterygium-digital keloid dysplasia syndrome

Organism: Caenorhabditis elegans
Source: Alliance of Genome Resources disease annotations
Evidence codes: IEA electronic annotation

A syndrome characterized by aggressive circumferential ingrowth of conjunctiva beginning in early childhood that is resistant to treatment, ultimately covering the cornea and resulting in loss of vision, and digital keloid formation after minor trauma that has material basis in heterozygous mutation in the PDGFRB gene on chromosome 5q32.

Associated genes (1):
- F59F5.3 (Protein kinase domain-containing protein): implicated via orthology, IEA based on PDGFRB (Hsa)

Identifier: DOID:0070821
Synonyms: OPDKD
Parent terms: is a autosomal dominant disease; is a syndrome; is a conjunctival disease; is a Keloid
